Organism: Rattus norvegicus
Source: Alliance of Genome Resources disease annotations
Evidence codes: IEA electronic annotation

Associated genes (1):
- Slc35c1 (solute carrier family 35 member C1): implicated via orthology, IEA based on SLC35C1 (Hsa), Slc35c1 (Mmu)

Disease: congenital disorder of glycosylation type IIc
A congenital disorder of glycosylation type II that has material basis in an autosomal recessive mutation of the SLC35C1 gene on chromosome 11p11.2.
Identifier: DOID:0070255
Synonyms: CDG2C; CDG IIc; CDGIIc; congenital disorder of glycosylation type 2C; Rambam Hasharon syndrome; RHS
Parent terms: is a congenital disorder of glycosylation type II; is a autosomal recessive disease
